Organism: Homo sapiens
Source: CellMarker 2.0
Tissue: Breast
Condition: Invasive breast cancer

Marker genes (3):
- CD38 (CD38 molecule): review (PMID 33193391)
- CD24 (CD24 molecule): review (PMID 33193391)
- CD19 (CD19 molecule): review (PMID 33193391)

Cell type: B10 Regulatory B cell, Breast, Invasive breast cancer
Papers: Phenotypes, Functions, and Clinical Relevance of Regulatory B Cells in Cancer. Frontiers in immunology 2020 (PMID 33193391)
